# PMC2875624__F1

Organism: Homo sapiens
Source: Harmonizome dataset PFOCR Pathway Figure Associations 2023
Set type: pathway

Alterations in transforming growth factor beta signaling cause changes in chondrocyte differentiation and osteoarthritis development (Pathway Figure Optical Character Recognition, )

Genes (9):
RUNX2 SMAD1 SMAD2 SMAD3 SMAD5 SMAD6 SMAD7 SMURF1 SMURF2

Study: PMC2875624
Link: https://pfocr.wikipathways.org/figures/PMC2875624__F1.html
